Transcription factor: En1 (engrailed 1)
Species: Mus musculus
Database: TFLink, small- and large-scale evidence

Targets (5):
Wnt7a, Elf1, Gbx2, Pax5, Efna2
